Organism: Drosophila melanogaster
Source: Gene Ontology annotations
Aspect: molecular function
Evidence codes: IBA biological aspect of ancestor; IDA direct assay; IGI genetic interaction; IPI physical interaction

Genes annotated directly (12):
- CG31869 (uncharacterized protein): enables, IBA
- cmpy (crimpy): enables, IPI with gbb PMID:21750037; IGI with gbb PMID:25453556
- cv (crossveinless): enables, IPI with dpp, gbb PMID:15936330
- cv-2 (crossveinless 2): enables, IPI with dpp PMID:18539121; IPI with gbb PMID:18539121; IBA
- cv-d (crossveinless d): enables, IPI with dpp PMID:22573617; IPI with gbb PMID:22573617
- nord (nord): enables, IDA (has input dpp; has input dpp; has input gbb; has input gbb) PMID:35037619
- put (punt): contributes to, IDA PMID:7697720
- sax (saxophone): contributes to, IDA PMID:16098524; IDA PMID:7697720 | enables, IDA PMID:8044839
- sog (short gastrulation): enables, IDA PMID:11782317; IPI with dpp, gbb PMID:15936330; IDA PMID:9363950; IBA
- tkv (thickveins): contributes to, IDA PMID:16098524 | enables, IPI with dpp PMID:8044838
- tsg (twisted gastrulation): enables, IPI with dpp, gbb PMID:15936330
- wit (wishful thinking): contributes to, IDA PMID:16098524

GO term: BMP binding
Binding to a member of the bone morphogenetic protein (BMP) family.
Identifier: GO:0036122
Synonyms: bone morphogenetic protein binding
Parent terms: is a cytokine binding
